OPN1MW
Homo sapiens, Harmonizome dataset Pathway Commons Protein-Protein Interactions

opsin 1 (cone pigments), medium-wave-sensitive. This gene encodes for a light absorbing visual pigment of the opsin gene family. The encoded protein is called green cone photopigment or medium-wavelength sensitive opsin. Opsins are G-protein coupled receptors with seven transmembrane domains, an N-terminal extracellular domain, and a C-terminal cytoplasmic domain. The long-wavelength opsin gene and multiple copies of the medium-wavelength opsin gene are tandemly arrayed on the X chromosome and frequent unequal recombination and gene conversion may occur between these sequences. X chromosomes may have fusions of the medium- and long-wavelength opsin genes or may have more than one copy of these genes. Defects in this gene are the cause of deutanopic colorblindness. [provided by RefSeq, Mar 2009] (NCBI Entrez Gene Database, 2652)

Link: http://www.ncbi.nlm.nih.gov/gene/2652
Set type: interacting protein
Association: protein-protein associations from low-throughput or high-throughput protein-protein interaction data
Measurement: association by data aggregation

Genes (21):
ARR3, GNAT1, GNAT2, GNB1, GNB2, GNB3, GNB4, GNB5, GNG10, GNG11, GNG12, GNG13, GNG2, GNG3, GNG4, GNG5, GNG7, GNG8, GNGT1, GNGT2, RANBP2
